Organism: Homo sapiens
Source: miEAA, NPInter precursor

microRNAs (1):
hsa-mir-150

microRNA set: RP11-744N12.3
